Organism: Homo sapiens
Source: Harmonizome dataset NURSA Protein Complexes
Set type: protein complex
Association: protein-protein complex associations by identification of protein in complex recovered using IP-MS
Measurement: protein complex by immuno-precipitation followed by mass spectrometry

Genes (43):
AHSA1 AMPD2 CCDC157 CCT5 DLST EEF1A1 EEF1A2 EIF4A1 EIF4A3 EIF4ENIF1 FHL3 GNGT1 GTF2I HPS6 HSP90AA1 HSP90AB1 HSPA1B HSPA2 HSPA5 HSPA6 HSPA8 HSPB1 KIF23 KIF2C KPNB1
LMNA MAD1L1 MATR3 NIBAN2 PABPC4 PCBP2 PFKP RFC4 STK3 STK4 TARBP1 TNPO2 TUBA1C TUBA3E TUBB TUBB2A WRNIP1 ZBTB33

Gene set: BL2239 (KIAA1429)
